Organism: Homo sapiens
Source: Rat Genome Database disease ontology annotations
Evidence codes: IAGP association of genotype and phenotype

Genes annotated directly (1):
- HBB (hemoglobin subunit beta): IAGP from ClinVar; IAGP from ClinVar PMID:11074558

Further genes annotated to more specific terms (22):
GSTM1, GSR, LOC107303340, ELANE, EPO, JAK2, EPAS1, SH2B3, HFE, FBLN2, BCL2L1, EPOR, LOC107133510, LOC106099062, CD36, BPGM, HBA1, EGLN1, GLRA2, IFNA2, HBA2, VHL

Disease: primary polycythemia
A polycythemia that has material basis in factors intrinsic to red cell precursors.
Identifier: DOID:10780
Synonyms: familial erythrocytosis; familiar polycythemia; primary polycythemias
Parent terms: is a polycythemia
Child terms with annotated genes: familial erythrocytosis 2 (3); familial erythrocytosis 1 (3); familial erythrocytosis 5 (1); familial erythrocytosis 3 (3); familial erythrocytosis 4 (2); familial erythrocytosis 8 (1); familial erythrocytosis 7 (2); familial erythrocytosis 6 (3); polycythemia vera (11)
